Eukaryotic translation initiation factor 2 alpha kinases (EIF2AK)
Homo sapiens, HGNC gene groups

References: PMID:23354059, PMID:29538447, PMID:32327570.

Identifier: HGNC group 2124

Members (4):
EIF2AK4, EIF2AK2, EIF2AK3, EIF2AK1
